Set: MP:0010308 decreased tumor latency
Species: Mus musculus
Database: Enrichr library MGI Mammalian Phenotype 2017
Set type: genes associated with a phenotype

Genes (14):
Foxo3, Ranbp2, Pcsk6, Trp53, Aldh2, Bub1, Egr1, Klf10, Ifng, Nbn, Ercc2, Mir203, THUMPD3-AS1, Rasal2
